Organism: Candida dubliniensis CD36
Source: Gene Ontology annotations
Aspect: molecular function
Evidence codes: IEA electronic annotation

Genes annotated directly: enables, IEA (6):
CD36_05090, CD36_12310, CD36_25480, CD36_40920, CD36_45570, PAPalpha

Further genes annotated to more specific terms (25):
- APA2 (bifunctional AP-4-A phosphorylase/ADP sulfurylase)
- CD36_01460 (DNA-directed RNA polymerase II subunit RPB2)
- CD36_04970 (DNA-directed RNA polymerase III subunit)
- CD36_12000 (DNA-directed RNA polymerase core subunit)
- CD36_21470 (DNA-directed RNA polymerase II core subunit)
- CD36_30900 (DNA-directed RNA polymerase III core subunit)
- CD36_42900 (DNA-directed RNA polymerase core subunit)
- CD36_45240 (DNA-directed RNA polymerase II core subunit)
- CD36_46530 (DNA-directed RNA polymerase III core subunit)
- CD36_54590 (DNA-directed RNA polymerase III subunit)
- CD36_71980 (uncharacterized protein)
- RPA12 (DNA-directed RNA polymerase I core subunit)
- RPA135 (DNA-directed RNA polymerase I core subunit)
- RPA190 (DNA-directed RNA polymerase I core subunit)
- RPB11 (DNA-directed RNA polymerase II core subunit)
- RPB4 (DNA-directed RNA polymerase II subunit)
- RPB8 (DNA-directed RNA polymerase core subunit)
- RPC10 (DNA-directed RNA polymerase core subunit)
- RPC11 (DNA-directed RNA polymerase III core subunit)
- RPC19 (DNA-directed RNA polymerase core subunit)
- RPC40 (DNA-directed RNA polymerase core subunit)
- RPO21 (DNA-directed RNA polymerase II subunit RPB1)
- RPO26 (DNA-directed RNA polymerase core subunit)
- TERT (Tertp)
- UAP1 (UDP-N-acetylglucosamine diphosphorylase)

GO term: nucleotidyltransferase activity
Catalysis of the transfer of a nucleotidyl group from one compound (donor) to another (acceptor).
Identifier: GO:0016779
Parent terms: is a transferase activity, transferring phosphorus-containing groups
Child terms with annotated genes: DNA polymerase activity (1); adenylyltransferase activity (2); uridylyltransferase activity (1); RNA polymerase activity (22)
